Organism: Rattus norvegicus
Source: Alliance of Genome Resources disease annotations
Evidence codes: IEA electronic annotation

Associated genes (1):
- Pros1 (protein S): implicated via orthology, IEA based on PROS1 (Hsa)

Disease: autosomal recessive thrombophilia due to protein S deficiency
A protein S deficiency characterized by thrombosis and secondary hemorrhage usually beginning in early infancy that has material basis in homozygous or compound heterozygous mutation in the PROS1 gene on chromosome 3q11.1.
Identifier: DOID:0111905
Synonyms: autosomal recessive thrombophilia due to congenital protein S deficiency; Hereditary Thrombophilia, due to Protein S Deficiency, Autosomal Recessive; severe hereditary thrombophilia due to congenital protein S deficiency; THPH6
Parent terms: is a autosomal recessive disease; is a protein S deficiency
